# GSK2163632A

Organism: Homo sapiens
Source: DSigDB
Evidence: kinase inhibitor profiling, GSK panel

Targets (16):
- LRRK2 (leucine rich repeat kinase 2): 9.31% of control activity at 0.1uM; 2.03% of control activity at 1uM
- IGF1R (insulin like growth factor 1 receptor): 1.88% of control activity at 0.1uM; 2.86% of control activity at 1uM
- AXL (AXL receptor tyrosine kinase): 14.47% of control activity at 1uM
- TSSK2 (testis specific serine kinase 2): 12.59% of control activity at 0.1uM; 5.44% of control activity at 1uM
- TNK1 (tyrosine kinase non receptor 1): 10.74% of control activity at 1uM
- PLK1 (polo like kinase 1): 10.61% of control activity at 1uM
- PTK2B (protein tyrosine kinase 2 beta): 11.67% of control activity at 0.1uM; 3.26% of control activity at 1uM
- PIM1 (Pim-1 proto-oncogene, serine/threonine kinase): 6.73% of control activity at 1uM
- ALK (ALK receptor tyrosine kinase): 4.31% of control activity at 0.1uM
- CSF1R (colony stimulating factor 1 receptor): 5.74% of control activity at 1uM
- TSSK1B (testis specific serine kinase 1B): 5.38% of control activity at 0.1uM; 3.71% of control activity at 1uM
- LTK (leukocyte receptor tyrosine kinase): 4.68% of control activity at 0.1uM; 3.72% of control activity at 1uM
- FER (FER tyrosine kinase): 4.54% of control activity at 0.1uM; 5.22% of control activity at 1uM
- INSRR (insulin receptor related receptor): 2.02% of control activity at 0.1uM; 2.06% of control activity at 1uM
- GRK6 (G protein-coupled receptor kinase 6): 12.85% of control activity at 1uM
- INSR (insulin receptor): 1.33% of control activity at 0.1uM; 2.01% of control activity at 1uM
